Organism: Homo sapiens
Source: Blood transcription modules (Li and others, 2014)

Genes (15):
- TRPC3 (transient receptor potential cation channel subfamily C member 3)
- EPHB1 (EPH receptor B1)
- F11 (coagulation factor XI)
- LOC441666 (zinc finger protein 91 pseudogene)
- FLJ35409
- SPOCK3 (SPARC (osteonectin), cwcv and kazal like domains proteoglycan 3)
- INSYN2A (inhibitory synaptic factor 2A)
- CAPS2 (calcyphosine 2)
- MYOZ2 (myozenin 2)
- CCDC181 (coiled-coil domain containing 181)
- DMD (dystrophin)
- LOC642426
- SLITRK6 (SLIT and NTRK like family member 6)
- LOC338739
- GRIA4 (glutamate ionotropic receptor AMPA type subunit 4)

Module: enriched in calcium signaling proteins (M239)
